Organism: Escherichia coli K-12
Source: Gene Ontology annotations
Aspect: biological process
Evidence codes: IBA biological aspect of ancestor; IMP mutant phenotype

Genes annotated directly (1):
- trmL (tRNA (cytidine/uridine-2'-O)-ribose methyltransferase): acts upstream of or within, IMP PMID:20855540 | involved in, IBA

GO term: wobble position cytosine ribose methylation
The process in which the ribose of cytidine at position 34 in the anticodon of a tRNA is post-transcriptionally methylated at the 2'-O position.
Identifier: GO:0002131
Parent terms: is a wobble position ribose methylation
